Organism: Gallus gallus
Source: Gene Ontology annotations
Aspect: biological process
Evidence codes: IEA electronic annotation

Genes annotated directly (1):
- KIT (KIT proto-oncogene, receptor tyrosine kinase): involved in, IEA

Further genes annotated to more specific terms (8):
CD247 FCER1G FER INFG LCK MYO1G NOS2 NR4A3

GO term: Fc receptor signaling pathway
The series of molecular signals initiated by the binding of the Fc portion of an immunoglobulin to an Fc receptor on the surface of a target cell, and ending with the regulation of a downstream cellular process, e.g. transcription. The Fc portion of an immunoglobulin is its C-terminal constant region.
Identifier: GO:0038093
Synonyms: Fc receptor signalling pathway
Parent terms: is a immune response-regulating cell surface receptor signaling pathway
Child terms with annotated genes: Fc-gamma receptor signaling pathway (5); Fc-epsilon receptor signaling pathway (3)
